Organism: Homo sapiens
Source: Enrichr library GWAS Catalog 2025
Set type: genes mapped to variants associated with a trait
Resource: https://www.ebi.ac.uk/gwas

Genes (16):
CLPTM1, OPTN, CSF3R, NECTIN2, MRPS15, TM2D1, RELB, LRRC4C, APOC1, APOE, APOC4, OSCP1, PATJ, BCAM, APOC2, CCDC3

Gene list: CEREBROSPINAL FLUID P-TAU LEVELS
